Organism: Homo sapiens
Source: Harmonizome dataset DisGeNET Gene-Phenotype Associations
Set type: phenotype
Association: gene-phenotype associations curated from genetic association studies
Measurement: genetic association by data aggregation from genome-wide association and other genetic association studies

Genes (14):
- GATA1 (GATA binding protein 1)
- CALR (calreticulin)
- TMPRSS6 (transmembrane serine protease 6)
- PKLR (pyruvate kinase L/R)
- CASK (calcium/calmodulin dependent serine protein kinase)
- STEAP3 (STEAP3 metalloreductase)
- JAK2 (Janus kinase 2)
- UMPS (uridine monophosphate synthetase)
- CDIN1 (CDAN1 interacting nuclease 1)
- KIF23 (kinesin family member 23)
- MPL (MPL proto-oncogene, thrombopoietin receptor)
- G6PD (glucose-6-phosphate dehydrogenase)
- CDAN1 (codanin 1)
- TET2 (tet methylcytosine dioxygenase 2)

Gene set: Poikilocytosis
The presence of abnormally shaped erythrocytes. (Human Phenotype Ontology, HP_0004447)
Link: https://www.disgenet.org/browser/0/1/0/C0221281
